Organism: Bos taurus
Source: Gene Ontology annotations
Aspect: biological process
Evidence codes: IEA electronic annotation; ISS sequence or structural similarity

Genes annotated directly (3):
- SIX1 (SIX homeobox 1): involved in, IEA
- SIX4 (SIX homeobox 4): involved in, IEA
- OSR1 (odd-skipped related transcription factor 1): involved in, ISS; IEA

Further genes annotated to more specific terms (3):
- TCF21 (transcription factor 21)
- BMP7 (bone morphogenetic protein 7)
- SHH (sonic hedgehog signaling molecule)

GO term: metanephric mesenchyme development
The biological process whose specific outcome is the progression of a metanephric mesenchyme from an initial condition to its mature state. This process begins with the formation of metanephric mesenchyme and ends with the mature structure. Metanephric mesenchyme is the tissue made up of loosely connected mesenchymal cells in the metanephros.
Identifier: GO:0072075
Parent terms: is a kidney mesenchyme development; part of metanephros development
Child terms with annotated genes: metanephric mesenchyme morphogenesis (2); metanephric mesenchymal cell proliferation involved in metanephros development (2); metanephric mesenchymal cell differentiation (2); metanephric cap development (1)
